UBQLN4
Homo sapiens, Harmonizome dataset Pathway Commons Protein-Protein Interactions

ubiquilin 4.  (NCBI Entrez Gene Database, 56893)

Link: http://www.ncbi.nlm.nih.gov/gene/56893
Set type: interacting protein
Association: protein-protein associations from low-throughput or high-throughput protein-protein interaction data
Measurement: association by data aggregation

Genes (177):
SUPT20H, CEND1, EDN1, HERPUD1, IGFBP6, MAP1LC3A, UBE2A, MDM2, DAZAP2, CRIPT, MOAP1, PDIA5, ITPRIPL1, ZNF205, VIP, DKK3, CSTPP1, NOMO1, ERP27, SERPINH1, UBQLN1, C1QTNF1, PTPRN, ZFPM2, PRDX3,
PBXIP1, KLHL26, EFEMP2, NPHP1, PIN1, SPAG8, UBR7, FA2H, KLHL42, USP34, STAM2, CSTF2T, PLAAT3, ZG16, IMMT, UBE2C, ATP5IF1, SEM1, PPIB, MDK, VPS26A, TTC9C, COPB1, RSRC2, SPP1,
NME3, PICK1, SCMH1, ADPGK, SPINT1, UBC, VPS4B, ORC5, CYB5R1, PPIC, TNRC6B, UROS, RUNX1T1, FGFBP1, RNF185, ZDHHC3, RXRA, EPDR1, SMAD9, PTN, PSMD2, LAT2, UNC119, FZD7, C1orf94,
SRSF2, DTX2, TRIB2, ROBO2, CCDC134, RBM10, PELI2, QSOX1, SEMG1, AHCYL1, ATP5MK, NXF1, ERP29, WAC, IGHM, EEF1A1, BAG6, HAVCR1, CCDC136, MLLT6, RAD23A, BPIFA1, CCDC107, SCG2, HGS,
HSPA5, ZG16B, CDSN, RIC8A, STMN1, SCG5, ELF5, TFF1, HK2, GABRD, PIP4K2B, SCAF1, PRPF40A, AREG, SRGN, NPPA, GDI1, ADAM33, ATXN1, ZBTB22, RAI2, DMPK, CCDC33, NOTCH2NLA, DNAJB11,
PNMA1, UBE2B, TYMS, ZFYVE19, PMEPA1, CCDC14, CD99, TRIM32, CD2BP2, FKBP7, EAPP, RPN1, PCDH17, OAT, PSMD4, YWHAQ, MYDGF, NAE1, HSPA13, CCL21, TXN, FKBP2, SERPINI2, GKAP1, PTPRN2,
COL8A1, PDLIM7, SMARCB1, UBXN1, UBQLN2, IMPDH2, CPSF6, AGR2, SMAD3, CSTF2, PRL, GJA1, SERPINE1, ARL4C, RNF11, TNFRSF14, MIF4GD, CTSB, CACNA1G, ANKRD13D, TGFB1I1, STAM, TRAF2, NOMO3, PCDH8,
RNPS1, GPX7
